# Cancer-associated thrombosis

Organism: Homo sapiens
Source: DisGeNET, all sources
Class: Disease or Syndrome

Score below 0.1, mostly text-mined (10):
F3, PDPN, CLEC1B, ARSA, CRP, HMGB1, IL1B, P4HB, PPL, SELP

UMLS: C4049381
